Organism: Homo sapiens
Source: Harmonizome dataset Phosphosite Textmining Biological Term Annotations
Set type: biological term
Association: protein-biological term associations by occurrence of biological term in abstracts of publications describing phosphosite on protein
Measurement: association by text-mining

Genes (514):
ABCA1, ABCA4, ABL1, ACACA, ACACB, ACADVL, ACO1, ADAM17, ADD1, ADD3, ADRB2, AGER, AIRE, AKT1, ALK, ALOX5, APEX1, APLP1, APLP2, APOE, APP, APPL1, APTX, AQP2, AR,
ARFIP2, ARHGAP35, ARHGDIB, ATF1, ATF2, ATM, ATN1, ATP5F1B, ATP7A, ATP7B, ATXN1, ATXN10, ATXN3, AURKA, BACE1, BAD, BANF1, BCAM, BCAR1, BCL10, BCL2, BCL2L11, BCR, BMPR1A, BRAF,
BTK, CACNA1H, CALD1, CAMK2A, CAMK2B, CAMKK2, CASP6, CASP9, CASR, CAV1, CBLB, CCR5, CD28, CD44, CD79A, CDC25A, CDC25C, CDC73, CDCP1, CDK1, CDK2, CDK5, CDK5R1, CDK9, CDKN1B,
CEBPB, CELF2, CFL1, CFTR, CHEK1, CHEK2, CITED2, CLDN7, CLK2, CLU, COIL, COL4A3, CORO1A, COX4I1, COX5A, COX5B, COX7C, CPLX2, CREB1, CRK, CRKL, CRTC2, CRYAB, CSF1R, CSNK1D,
CST4, CTNNB1, CTTN, CXCR4, CYBA, CYCS, DAB1, DACT1, DBNL, DCX, DDX5, DEPTOR, DLG1, DLG4, DLGAP1, DNM1L, DNMT1, DPYSL2, DPYSL3, DSP, DUSP1, DYRK1A, EEF1B2, EEF1D, EEF2,
EGFR, EIF2AK3, EIF2S1, EIF4E, EIF4EBP1, EIF6, ELK1, ENAH, ENG, ENSA, EP300, EPB41, EPHA2, EPM2A, EPOR, ERBB2, ERBB3, ERCC3, ESR1, ESR2, ETS1, ETV6, EZR, F3, FADD,
FANCG, FBXL2, FHOD1, FLCN, FLT1, FLT3, FMR1, FOS, FOXC2, FOXO1, FOXO3, FOXP3, FYN, FZR1, G6PC1, GATA2, GATA3, GATA4, GFAP, GH1, GLIS2, GMFG, GOLGA2, GORASP2, GPI,
GRIA1, GRIA2, GRIN1, GRIN2A, GRIN2B, GSK3A, GSK3B, GTF2IRD1, H2AX, H2BC15, H3-3B, H3C1, H3C14, HAS2, HAVCR2, HDAC4, HDAC5, HDAC6, HDAC9, HMGB1, HSF1, HSPB6, HTRA2, HTT, ICAM1,
IKBKG, IL6ST, IL7R, INSR, IRAK1, IRAK1BP1, IRF3, IRF4, IRF5, IRS1, ISCU, ITGB7, JAK1, JAK2, JAK3, JUN, KCND3, KCNH2, KCNJ12, KCNMA1, KCNN4, KDR, KHDRBS1, KIT, KLC2,
KLF16, KRT17, KRT18, KRT8, LAT, LATS1, LCK, LCN1, LCP2, LIMK1, LIMK2, LMTK2, LPAR1, LRATD1, LRP1, LRP6, LRRK2, LY6G6F, LYN, MAF, MAOA, MAP2K1, MAP2K2, MAP2K4, MAP3K11,
MAP3K5, MAP3K8, MAPK1, MAPK11, MAPK12, MAPK14, MAPK3, MAPK8, MAPK9, MAPKAPK2, MAPT, MARCKS, MARK2, MAZ, MBP, MCOLN1, MCU, MDM2, MECOM, MEF2D, MEGF10, MET, MFF, MITF, MME,
MMP14, MPZ, MSN, MT-CO2, MTMR2, MTOR, MYBPC1, MYBPC3, MYH9, MYL2, MYL9, NBN, NCF4, NDRG1, NEFL, NF2, NFATC4, NFE2L1, NFE2L2, NFKBIA, NHERF1, NME1, NME2, NOL3, NOS2,
NOS3, NOX5, NPHP1, NPHS1, NPM1, NR1H3, NR1H4, NR1I3, NR3C1, NR4A1, NR4A2, NR5A2, NRL, NSF, NTRK1, NUAK1, OCLN, OPRK1, OSBP, OXSR1, PAK1, PCSK9, PDE4D, PDGFRA, PDGFRB,
PDPK1, PDZD11, PEA15, PEAK1, PFN1, PFN2, PGR, PHB1, PIK3C3, PIK3R1, PIK3R2, PIN1, PINK1, PKD1, PKD2, PLCG1, PLCG2, PLEC, PLN, PML, POLR2A, PPARGC1A, PPP1CA, PPP1R12A, PPP1R1B,
PPP2CA, PRDX2, PRKAA1, PRKAA2, PRKAB1, PRKACA, PRKAR1A, PRKAR2A, PRKCA, PRKCB, PRKCD, PRKCE, PRKCG, PRKCQ, PRKCZ, PRKD1, PRKN, PRMT3, PRPF3, PSEN1, PSEN2, PSMC5, PTEN, PTK2, PTK2B,
PTPN11, PTPN12, PTPN22, PTPN5, PTPN6, PTPN7, PTPRA, PXN, RAF1, RARA, RB1, RBBP8, RCAN1, RDX, REEP4, RELA, RET, RGS18, RHOT1, RHOT2, RIPK2, ROCK2, RORA, RPA2, RPL13A,
RPS6, RPS6KA1, RPS6KB1, RUNX2, RYR1, RYR2, SAMD4B, SCN4A, SCN5A, SCNN1B, SET, SGK1, SH3GLB1, SHC1, SIRT1, SKAP2, SLAMF1, SLC12A1, SLC12A3, SLC12A5, SLC1A2, SLC6A3, SLC9A3, SMAD1, SMAD2,
SMARCC2, SMC1A, SNAI1, SNAP23, SNAPIN, SNCA, SNCAIP, SNCB, SNRNP70, SORL1, SP1, SPP1, SPRY2, SPTA1, SRC, SREBF1, SSTR2, STAR, STAT1, STAT2, STAT3, STAT5A, STAT5B, STAT6, STK11,
STK24, STK3, STK38L, STK39, STK4, STMN1, STXBP1, SUDS3, SULT4A1, SYK, SYN1, SYN2, SYN3, TAGLN, TARDBP, TCF3, TDG, TDP1, TEK, TERF1, TERT, TH, THOP1, TLR3, TLR4,
TNFAIP1, TNFRSF1A, TNK2, TNNI3, TP53, TRADD, TRAF1, TRAF3IP2, TRAF4, TRIM21, TRIM28, TRIM32, TRPC6, TRPV6, TSC2, TTC3, TTN, TUBB, TUBB2B, TUBB3, TUBB4A, TUBB4B, UBTF, USF1, VASP,
VHL, WAS, WEE1, WNK1, WNK4, WWOX, WWTR1, XRCC1, XRCC4, XRCC6, YAP1, YBX1, YY1, ZFHX3

Gene set: disease
A disease is a disposition that describes states of disease associated with a particular sample and/or organism. (Experimental Factor Ontology, EFO_0000408)
